Organism: Homo sapiens
Source: Harmonizome dataset HuBMAP ASCT+B Annotations
Set type: cell type
Association: gene-cell type associations from curated genetic association studies
Measurement: association by various assays and literature curation

Genes (10):
CCL5, CD19, CD8A, DUSP2, FCGR3B, GZMH, GZMK, IL32, KLRG1, KRT20

Set: Bone marrow_CT2_mature CD8 T cell
Link: http://purl.obolibrary.org/obo/CL_0000625
